Organism: Mus musculus
Source: Enrichr library MGI Mammalian Phenotype Level 4 2024
Set type: genes associated with a phenotype
Resource: http://www.informatics.jax.org/

Genes (14):
Vdr, Lmx1a, Fancc, Cenpb, Lbr, Ggt1, Gnrhr, Pax8, Kiss1r, Cga, CGB1, Sgpl1, Esr1, Cyp19a1

Gene list: Uterus Hypoplasia MP:0001121
